4-alpha-glucanotransferase activity
Candida tropicalis MYA-3404, Gene Ontology annotations

Catalysis of the transfer of a segment of a (1->4)-alpha-D-glucan to a new 4-position in an acceptor, which may be glucose or (1->4)-alpha-D-glucan.

Identifier: GO:0004134
Parent terms: is a hexosyltransferase activity
Aspect: molecular function
Evidence codes: IEA electronic annotation

Genes annotated directly (1):
- GDB1 (bifunctional 4-alpha-glucanotransferase/amylo-alpha-1,6-glucosidase): enables, IEA
